ZKSCAN8
Homo sapiens, miEAA, miRTarBase mature

microRNAs (29):
hsa-miR-1255a, hsa-miR-4712-3p, hsa-miR-98-5p, hsa-miR-335-5p, hsa-miR-5680, hsa-miR-5187-5p, hsa-miR-6508-5p, hsa-miR-6731-5p, hsa-miR-8085, hsa-miR-6878-5p, hsa-miR-5692a, hsa-miR-877-5p, hsa-miR-568, hsa-miR-221-3p, hsa-miR-759, hsa-miR-1255b-5p, hsa-miR-30c-1-3p, hsa-miR-6871-5p, hsa-miR-6788-5p, hsa-miR-520d-5p, hsa-miR-4506, hsa-miR-6728-5p, hsa-miR-4698, hsa-miR-30c-2-3p, hsa-miR-4683,
hsa-miR-539-5p, hsa-miR-524-5p, hsa-miR-8067, hsa-miR-224-5p
